Curated Gene Ontology annotations of one organism (part 2 of 3)
Evidence codes: IC inferred by curator; IDA direct assay; ISS sequence or structural similarity; ND no data; TAS traceable author statement

3'-5' exonuclease activity (molecular function, GO:0008408)
- WRNexo: enables, ISS

3'-phosphoadenosine 5'-phosphosulfate transmembrane transporter activity (molecular function, GO:0046964)
- Papst2: enables, ISS

4-hydroxybenzoate polyprenyltransferase activity (molecular function, GO:0008412)
- Coq2: enables, ISS

5'-3' DNA exonuclease activity (molecular function, GO:0035312)
- Gen: enables, ISS

AMPylase activity (molecular function, GO:0070733)
- GA21854: enables, ISS

ATP binding (molecular function, GO:0005524)
- ck: enables, ISS
- GA17940: enables, ISS
- trc: enables, ISS

ATP hydrolysis activity (molecular function, GO:0016887)
- GA22038: enables, ISS
- pont: enables, ISS
- okr: enables, ISS
- rept: enables, ISS
- Mcm6: enables, ISS

D-amino acid transmembrane transporter activity (molecular function, GO:0042943)
- NAAT1: enables, ISS

DNA binding (molecular function, GO:0003677)
- ken: enables, ISS
- exd: enables, ISS
- GA22038: enables, ISS
- Ubx (Homeotic protein ultrabithorax): enables, TAS PMID:1673656
- kay: enables, ISS

DNA endonuclease activity (molecular function, GO:0004520)
- Gen: enables, ISS

DNA helicase activity (molecular function, GO:0003678)
- GA17940: enables, ISS
- GA22038: enables, ISS
- Mcm6: contributes to, ISS

DNA-binding transcription factor activity (molecular function, GO:0003700)
- ken: enables, ISS
- exd: enables, ISS
- danr: enables, ISS
- unpg: enables, ISS
- dan: enables, ISS
- foxo: enables, ISS

DNA-directed RNA polymerase activity (molecular function, GO:0003899)
- Coq2: contributes to, ISS

G protein-coupled receptor activity (molecular function, GO:0004930)
- moody: enables, ISS

G-protein alpha-subunit binding (molecular function, GO:0001965)
- ric8a: enables, ISS

GPI anchor binding (molecular function, GO:0034235)
- qvr: enables, ISS

GTPase activating protein binding (molecular function, GO:0032794)
- Gapvd1: enables, ISS

GTPase activity (molecular function, GO:0003924)
- mEFG1 (Elongation factor G, mitochondrial): enables, ISS
- Ras85D: enables, ISS
- Cdc42 (Cdc42 homolog): enables, ISS
- mRRF2 (Ribosome-releasing factor 2, mitochondrial): enables, ISS

L-tryptophan 2,3-dioxygenase activity (molecular function, GO:0004833)
- v (Tryptophan 2,3-dioxygenase): enables, ISS

MAP kinase scaffold activity (molecular function, GO:0005078)
- syd: enables, ISS

N4-(beta-N-acetylglucosaminyl)-L-asparaginase activity (molecular function, GO:0003948)
- GA14866: enables, ISS

N6-methyl-AMP deaminase activity (molecular function, GO:0062154)
- GA11319: enables, ISS

RNA binding (molecular function, GO:0003723)
- Pabp2: enables, ISS

RNA lariat debranching enzyme activity (molecular function, GO:0008419)
- DBR1: enables, ISS

U6 snRNA (adenine(43)-N6)-methyltransferase activity (molecular function, GO:0120048)
- GA20428: enables, ISS

UDP-glucosyltransferase activity (molecular function, GO:0035251)
- rumi: enables, ISS

Wnt-protein binding (molecular function, GO:0017147)
- wls: enables, ISS

actin binding (molecular function, GO:0003779)
- Moe: enables, ISS
- twf: enables, ISS

alpha-amylase activity (molecular function, GO:0004556)
- Amyrel (Alpha-amylase-related protein): enables, ISS

amino acid:sodium symporter activity (molecular function, GO:0005283)
- NAAT1: enables, ISS

blue light photoreceptor activity (molecular function, GO:0009882)
- cry: enables, ISS

cadherin binding (molecular function, GO:0045296)
- arm: enables, ISS

calcium ion binding (molecular function, GO:0005509)
- Tctp: enables, ISS

calmodulin binding (molecular function, GO:0005516)
- poe (Protein purity of essence): enables, ISS

carboxylic ester hydrolase activity (molecular function, GO:0052689)
- sws: enables, ISS

cell adhesion molecule binding (molecular function, GO:0050839)
- otk: enables, ISS

cholesterol-protein transferase activity (molecular function, GO:0140853)
- hh-1: enables, ISS

chromatin binding (molecular function, GO:0003682)
- caly: enables, ISS

chromatin insulator sequence binding (molecular function, GO:0043035)
- e(y)2: enables, ISS

cysteine-tRNA ligase activity (molecular function, GO:0004817)
- Aats-cys: enables, ISS

cysteine-type deubiquitinase activity (molecular function, GO:0004843)
- caly: enables, ISS
- Usp36: enables, ISS
- GA18292: enables, ISS

cysteine-type endopeptidase activator activity involved in apoptotic process (molecular function, GO:0008656)
- Dredd: enables, ISS

cysteine-type endopeptidase inhibitor activity involved in apoptotic process (molecular function, GO:0043027)
- GA17951: enables, ISS

cytochrome-c oxidase activity (molecular function, GO:0004129)
- mt:CoII: enables, ISS

cytoskeletal motor activity (molecular function, GO:0003774)
- Klp68D: enables, ISS

deUFMylase activity (molecular function, GO:0071567)
- GA14252 (Probable Ufm1-specific protease 2): enables, ISS

deoxyhypusine monooxygenase activity (molecular function, GO:0019135)
- nero (Deoxyhypusine hydroxylase): enables, ISS

dolichyl-phosphate-mannose-protein mannosyltransferase activity (molecular function, GO:0004169)
- rt: enables, ISS

double-stranded DNA 3'-5' DNA exonuclease activity (molecular function, GO:0008311)
- Gen: enables, ISS

dynein complex binding (molecular function, GO:0070840)
- dtr: enables, ISS

endopeptidase activity (molecular function, GO:0004175)
- hh-1: enables, ISS

flavin adenine dinucleotide binding (molecular function, GO:0050660)
- ry: enables, ISS
- cry: enables, ISS

glucosamine-6-phosphate deaminase activity (molecular function, GO:0004342)
- Gnpda: enables, ISS

glucosyltransferase activity (molecular function, GO:0046527)
- rumi: enables, ISS

glutamate-gated receptor activity (molecular function, GO:0004970)
- Nmdar1: enables, ISS

guanyl-nucleotide exchange factor activity (molecular function, GO:0005085)
- ric8a: enables, ISS
- GA13399: contributes to, ISS
- Gapvd1: enables, ISS

heme binding (molecular function, GO:0020037)
- v: enables, ISS

heparin binding (molecular function, GO:0008201)
- iHog: enables, ISS

histone H3K36 demethylase activity (molecular function, GO:0051864)
- GA27866: enables, ISS

histone H3K4me/H3K4me2/H3K4me3 demethylase activity (molecular function, GO:0034647)
- GA27866: enables, ISS

histone H3R17 methyltransferase activity (molecular function, GO:0035642)
- Art4: enables, ISS

histone H3R2 methyltransferase activity (molecular function, GO:0070611)
- Art4: enables, ISS

histone H3R26 methyltransferase activity (molecular function, GO:0140903)
- Art4: enables, ISS

histone H4K20 methyltransferase activity (molecular function, GO:0042799)
- Set8: enables, ISS

histone H4K20 monomethyltransferase activity (molecular function, GO:0140944)
- Set8: enables, ISS

histone methyltransferase activity (molecular function, GO:0042054)
- Su(var)3-9 (Histone-lysine N-methyltransferase Su(var)3-9): enables, ISS

hydroxyacid-oxoacid transhydrogenase activity (molecular function, GO:0047988)
- GA17444: enables, ISS

inositol monophosphate 1-phosphatase activity (molecular function, GO:0008934)
- GA13929: enables, ISS

iron ion binding (molecular function, GO:0005506)
- GA27866: enables, ISS

iron-sulfur cluster binding (molecular function, GO:0051536)
- Nubp1: enables, ISS

kinesin binding (molecular function, GO:0019894)
- syd: enables, ISS

mannose-1-phosphate guanylyltransferase (GTP) activity (molecular function, GO:0004475)
- GA10892: enables, ISS

methylmalonate-semialdehyde dehydrogenase (acylating, NAD+) activity (molecular function, GO:0004491)
- GA14712: enables, ISS

methylthioribulose 1-phosphate dehydratase activity (molecular function, GO:0046570)
- GA10783 (Probable methylthioribulose-1-phosphate dehydratase): enables, ISS

microfilament motor activity (molecular function, GO:0000146)
- ck: enables, ISS

microtubule binding (molecular function, GO:0008017)
- hook: enables, ISS
- cos: enables, ISS
- spas: enables, ISS

microtubule severing ATPase activity (molecular function, GO:0008568)
- spas: enables, ISS

mitochondrial transcription factor activity (molecular function, GO:0034246)
- mtTFB1: enables, ISS

molecular adaptor activity (molecular function, GO:0060090)
- GA13399: contributes to, ISS

molecular_function (molecular function, GO:0003674)
- GA18401: enables, ND
- GA25918: enables, ND
- Cisd2: enables, ND
- GA14893: enables, ND
- GA21225: enables, ND
- GA20428: enables, ND
- GA12348: enables, ND
- GA19679: enables, ND
- GA12631: enables, ND
- GA15091: enables, ND
- GA11319: enables, ND
- GA15549: enables, ND
- clu: enables, ND
- GA21586: enables, ND
- GA18140: enables, ND
- RpL17: enables, ND
- GA21628: enables, ND
- RpS11: enables, ND
- RpL18: enables, ND
- GA19338: enables, ND
- GA20914: enables, ND
- GA10313: enables, ND
- GA17575: enables, ND
- GA20843: enables, ND
- GA15215: enables, ND
- GA16561: enables, ND
- GA16263: enables, ND
- GA18864: enables, ND
- GA11364: enables, ND
- GA13204: enables, ND
- GA13060: enables, ND
- GA15401: enables, ND
- GA13490: enables, ND
- cue: enables, ND
- GA10892: enables, ND
- GA12762: enables, ND
- GA11514: enables, ND
- cbx: enables, ND
- Sin1 (Stress-activated map kinase-interacting protein 1): enables, ND
- GA18377: enables, ND
- mon2: enables, ND
- GA17706: enables, ND
- GA22888: enables, ND
- GA16587: enables, ND
- GA14202: enables, ND
- GA18415: enables, ND
- GA10450: enables, ND
- mab-21: enables, ND
- GA19395: enables, ND
- WDY: enables, ND
- esn: enables, ND
- GA22148: enables, ND
- GA18838: enables, ND

molybdenum cofactor sulfurtransferase activity (molecular function, GO:0008265)
- mal (Molybdenum cofactor sulfurase): enables, ISS

molybdopterin cofactor binding (molecular function, GO:0043546)
- ry: enables, ISS

molybdopterin synthase activity (molecular function, GO:0030366)
- Mocs2B: contributes to, ISS

molybdopterin-synthase sulfurtransferase activity (molecular function, GO:0061604)
- GA12041: enables, ISS
- GA24966: enables, ISS

myosin light chain binding (molecular function, GO:0032027)
- ck: enables, ISS

myostimulatory hormone activity (molecular function, GO:0016084)
- capa: enables, ISS

neuropeptide hormone activity (molecular function, GO:0005184)
- npf: enables, ISS
- capa: enables, ISS
- Crz: enables, ISS
- sNPF: enables, ISS

neuropeptide receptor activity (molecular function, GO:0008188)
- SPR (G-protein coupled receptors family 1 profile domain-containing protein): enables, IDA PMID:18066048

neutral L-amino acid transmembrane transporter activity (molecular function, GO:0015175)
- NAAT1: enables, ISS

peptidase activity (molecular function, GO:0008233)
- GA17800: enables, ISS

phosphatidylcholine lysophospholipase A1 activity (molecular function, GO:0004622)
- sws: enables, ISS

phosphoprotein phosphatase activity (molecular function, GO:0004721)
- l(1)G0269: enables, ISS

phosphoribosylamine-glycine ligase activity (molecular function, GO:0004637)
- ade3 (Trifunctional purine biosynthetic protein adenosine-3): enables, ISS

phosphoribosylformylglycinamidine cyclo-ligase activity (molecular function, GO:0004641)
- ade3: enables, ISS

phosphoribosylglycinamide formyltransferase activity (molecular function, GO:0004644)
- ade3: enables, ISS

poly(A) binding (molecular function, GO:0008143)
- Pabp2: enables, ISS

protein homodimerization activity (molecular function, GO:0042803)
- Madm: enables, ISS
- iHog: enables, ISS

protein kinase activity (molecular function, GO:0004672)
- otk: enables, ISS

protein serine kinase activity (molecular function, GO:0106310)
- GA29083 (Serine/threonine-protein kinase GA29083): enables, ISS
- trc: enables, ISS

protein serine/threonine kinase activity (molecular function, GO:0004674)
- GA29083: enables, ISS
- trc: enables, ISS

protein serine/threonine phosphatase activity (molecular function, GO:0004722)
- l(1)G0269: enables, ISS
- fig (Protein phosphatase PTC7 homolog fig): enables, ISS

protein xylosyltransferase activity (molecular function, GO:0030158)
- Oxt (Xylosyltransferase Oxt): enables, ISS

protein-arginine omega-N asymmetric methyltransferase activity (molecular function, GO:0035242)
- Art4: enables, ISS

protein-arginine omega-N monomethyltransferase activity (molecular function, GO:0035241)
- Art4: enables, ISS

protein-arginine omega-N symmetric methyltransferase activity (molecular function, GO:0035243)
- Art7 (Protein arginine N-methyltransferase 7): enables, ISS

protein-lysine N-methyltransferase activity (molecular function, GO:0016279)
- GA15401: enables, ISS

ribosome binding (molecular function, GO:0043022)
- RpS21: enables, ISS

signaling receptor activity (molecular function, GO:0038023)
- otk: enables, ISS

single-stranded DNA 3'-5' DNA exonuclease activity (molecular function, GO:0008310)
- Gen: enables, ISS

single-stranded DNA binding (molecular function, GO:0003697)
- Mcm6: contributes to, ISS

structural constituent of ribosome (molecular function, GO:0003735)
- mRpL10: enables, ISS
- mRpL52: enables, ISS
- mRpL41: enables, ISS
- mRpL51: enables, ISS

structural constituent of vitelline membrane (molecular function, GO:0008316)
- Vm32E: enables, ISS

sugar transmembrane transporter activity (molecular function, GO:0051119)
- slv (Sugar transporter SWEET1): enables, ISS

tRNA (N(6)-L-threonylcarbamoyladenosine(37)-C(2))-methylthiotransferase activity (molecular function, GO:0035598)
- GA19679: enables, ISS

tRNA binding (molecular function, GO:0000049)
- GA20807: enables, ISS
- Aats-cys: enables, ISS

transcription cis-regulatory region binding (molecular function, GO:0000976)
- mael1: enables, ISS
- mael2: enables, ISS

transcription coactivator activity (molecular function, GO:0003713)
- pont: enables, ISS

transcription coregulator activity (molecular function, GO:0003712)
- lilli: enables, ISS
- MED26: enables, ISS
- MED28: enables, ISS
- MED30: enables, ISS
- CycC: enables, ISS
- MED14: enables, ISS
- MED9: enables, ISS

transcription corepressor activity (molecular function, GO:0003714)
- rept: enables, ISS

translation elongation factor activity (molecular function, GO:0003746)
- mEFG1: enables, ISS

translation initiation factor activity (molecular function, GO:0003743)
- eIF3d1: enables, ISS
- eIF3d2: enables, ISS
- eIF3-S10: enables, ISS
- eIF3b: enables, ISS

trehalose transmembrane transporter activity (molecular function, GO:0015574)
- Tret1: enables, ISS

xanthine dehydrogenase activity (molecular function, GO:0004854)
- ry: enables, ISS

zinc ion binding (molecular function, GO:0008270)
- GA10783: enables, ISS
- GA18326 (UPF0587 protein GA18326): enables, ISS
- nkd: enables, ISS

3'-phosphoadenosine 5'-phosphosulfate transport (biological process, GO:0046963)
- Papst2: involved in, ISS

D-amino acid transport (biological process, GO:0042940)
- NAAT1: involved in, ISS

D-glucosamine catabolic process (biological process, GO:0006043)
- Gnpda: involved in, ISS

DNA replication (biological process, GO:0006260)
- Mcm6: involved in, ISS

DNA synthesis involved in double-strand break repair via homologous recombination (biological process, GO:0043150)
- okr: involved in, ISS

G protein-coupled receptor signaling pathway (biological process, GO:0007186)
- moody: involved in, ISS

GPI anchor remodelling (biological process, GO:0120574)
- GA17744: involved in, ISS

L-asparagine catabolic process (biological process, GO:0006530)
- GA20639: involved in, ISS

L-tryptophan catabolic process (biological process, GO:0006569)
- v: involved in, ISS

Malpighian tubule morphogenesis (biological process, GO:0007443)
- thr: involved in, ISS

Mo-molybdopterin cofactor biosynthetic process (biological process, GO:0006777)
- GA12041: involved in, ISS
- mal: involved in, ISS
- Mocs2B: involved in, ISS
- GA24966: involved in, ISS

RNA splicing, via transesterification reactions (biological process, GO:0000375)
- fl(2)d: involved in, ISS
- vir: involved in, ISS
- DBR1: involved in, ISS

actin filament-based movement (biological process, GO:0030048)
- ck: involved in, ISS

activation of protein kinase activity (biological process, GO:0032147)
- bora: involved in, ISS

anaphase-promoting complex-dependent catabolic process (biological process, GO:0031145)
- GA22810 (Ubiquitin-conjugating enzyme E2 S): involved in, ISS

antennal development (biological process, GO:0007469)
- danr: involved in, ISS
- dan: involved in, ISS

antennal morphogenesis (biological process, GO:0048800)
- ck: involved in, ISS

anterior/posterior axis specification (biological process, GO:0009948)
- pk: involved in, ISS

apoptotic process (biological process, GO:0006915)
- Fadd: involved in, ISS
- chrb: involved in, ISS
- Dredd: involved in, ISS

asymmetric cell division (biological process, GO:0008356)
- ric8a: involved in, ISS

axo-dendritic transport (biological process, GO:0008088)
- syd: involved in, ISS

axon ensheathment (biological process, GO:0008366)
- moody: involved in, ISS

axon guidance (biological process, GO:0007411)
- Cyfip: involved in, ISS

behavioral response to cocaine (biological process, GO:0048148)
- moody: involved in, ISS

biological_process (biological process, GO:0008150)
- GA18401: involved in, ND
- GA25918: involved in, ND
- Cisd2: involved in, ND
- GA14893: involved in, ND
- GA21225: involved in, ND
- GA20428: involved in, ND
- GA12348: involved in, ND
- GA19679: involved in, ND
- GA12631: involved in, ND
- GA15091: involved in, ND
- GA11319: involved in, ND
- GA15549: involved in, ND
- clu: involved in, ND
- GA21586: involved in, ND
- GA18140: involved in, ND
- RpL17: involved in, ND
- GA21628: involved in, ND
- RpS11: involved in, ND
- RpL18: involved in, ND
- GA19338: involved in, ND
- GA20914: involved in, ND
- GA10313: involved in, ND
- GA17575: involved in, ND
- GA20843: involved in, ND
- GA15215: involved in, ND
- GA16561: involved in, ND
- GA16263: involved in, ND
- GA18864: involved in, ND
- GA11364: involved in, ND
- GA13204: involved in, ND
- GA13060: involved in, ND
- GA15401: involved in, ND
- GA13490: involved in, ND
- GA10892: involved in, ND
- GA12762: involved in, ND
- GA11514: involved in, ND
- cbx: involved in, ND
- GA18377: involved in, ND
- mon2: involved in, ND
- GA17706: involved in, ND
- GA22888: involved in, ND
- GA16587: involved in, ND
- GA14202: involved in, ND
- GA18415: involved in, ND
- GA10450: involved in, ND
- mab-21: involved in, ND
- GA19395: involved in, ND
- WDY: involved in, ND
- esn: involved in, ND
- GA22148: involved in, ND
- GA18838: involved in, ND

brain development (biological process, GO:0007420)
- GA17800: involved in, ISS
- unpg: involved in, ISS

cGMP metabolic process (biological process, GO:0046068)
- Pde6: involved in, ISS

calcium ion homeostasis (biological process, GO:0055074)
- Nmdar1: involved in, ISS

canonical Wnt signaling pathway (biological process, GO:0060070)
- arm: involved in, ISS

cell adhesion (biological process, GO:0007155)
- otk: involved in, ISS

cell morphogenesis (biological process, GO:0000902)
- Mob1: involved in, ISS

cell projection assembly (biological process, GO:0030031)
- Cyfip: involved in, ISS

cellular homeostasis (biological process, GO:0019725)
- Miro: involved in, ISS

cellular response to amino acid stimulus (biological process, GO:0071230)
- GA13399: involved in, ISS

centrosome duplication (biological process, GO:0051298)
- GA17800: involved in, ISS

chaeta development (biological process, GO:0022416)
- jagn: involved in, ISS
- Atx2: involved in, ISS
- Cyfip: involved in, ISS

chaeta morphogenesis (biological process, GO:0008407)
- ck: involved in, ISS

chemical synaptic transmission (biological process, GO:0007268)
- Nmdar1: involved in, ISS
- G-salpha60A: involved in, ISS

chondroitin sulfate proteoglycan biosynthetic process (biological process, GO:0050650)
- Oxt: involved in, ISS

chromatin organization (biological process, GO:0006325)
- Su(var)3-9: involved in, ISS
- Sgf11: involved in, ISS

chromatin remodeling (biological process, GO:0006338)
- okr: involved in, ISS
- GA17800: involved in, ISS
- Art4: involved in, ISS
- Arp5 (Actin-related protein 5): involved in, ISS
- Arp8 (Actin-related protein 8): involved in, ISS

cilium assembly (biological process, GO:0060271)
- dtr: involved in, ISS

compound eye development (biological process, GO:0048749)
- danr: involved in, ISS
- Atx2: involved in, ISS
- dan: involved in, ISS

compound eye photoreceptor development (biological process, GO:0042051)
- rno: involved in, ISS

copulation (biological process, GO:0007620)
- lig: involved in, ISS

cortical actin cytoskeleton organization (biological process, GO:0030866)
- Cyfip: involved in, ISS

cysteinyl-tRNA aminoacylation (biological process, GO:0006423)
- Aats-cys: involved in, ISS

cytoskeleton-dependent intracellular transport (biological process, GO:0030705)
- hook: involved in, ISS

defense response to Gram-negative bacterium (biological process, GO:0050829)
- Fadd: involved in, ISS
- Dredd: involved in, ISS

determination of adult lifespan (biological process, GO:0008340)
- hook: involved in, ISS

dorsal/ventral pattern formation (biological process, GO:0009953)
- eca (Transmembrane emp24 domain-containing protein eca): involved in, ISS

double-strand break repair via homologous recombination (biological process, GO:0000724)
- okr: involved in, ISS

embryo development ending in birth or egg hatching (biological process, GO:0009792)
- kay: involved in, ISS

endocytosis (biological process, GO:0006897)
- hook: involved in, ISS

endoplasmic reticulum organization (biological process, GO:0007029)
- jagn: involved in, ISS

endoplasmic reticulum to Golgi vesicle-mediated transport (biological process, GO:0006888)
- Cog3: involved in, ISS
- Madm: involved in, ISS

Organism: Drosophila pseudoobscura pseudoobscura
